microRNA set: chr18 37974503 37990945
Species: Mus musculus
Database: miEAA, miRBase Cluster precursor

microRNAs (2):
- mmu-mir-6980
- mmu-mir-6981
